HOXB1 (homeobox B1)
Homo sapiens, ChEA3 tissue library, prostate

Content: genes co-expressed with the factor in samples of this tissue

Co-expressed genes (300):
XXBAC-B33L19.10, EEF1DP8, TEKTL1, GLULP3, SALL4P5, SLC16A14P1, RPL23AP28, RP11-40G16.1, EEF1B2P5, USP17L8, AC004461.4, FETUB, RP11-51L5.5, SNRPEP5, NACAP5, ARMC8P1, RP3-514P16.1, RP11-384C12.1, AC144838.3, CTC-512J14.5, RP1-309K20.6, OR2AO1P, BCRP4, E2F6P3, SETP7,
EEF1GP4, IGHV3OR16-12, RP11-152C15.1, RP11-368M16.10, L34079.2, RP11-1415C14.4, MTND4P6, QRSL1P2, NPM1P38, RPL27AP, RPSAP10, MCHR2, CH17-38B12.4, SLC25A14P1, RP11-76H14.2, ACTG1P23, SPATA31E3P, CH17-260O16.1, RP11-571M6.15, AGGF1P3, RPL13P2, PVALEF, RPL7P10, CTRB1, CTC-398G3.6,
CH17-140K24.8, AC003002.4, KRTAP5-10, CTC-512J12.7, RP11-347C12.12, Z83313.1, FOXF2, RP11-106M7.4, CTD-3105H18.4, RSL24D1P6, RP11-162A23.5, RP11-25D10.2, MROH4P, EIF4A1P5, RPL10P15, RPS4XP11, OTOG, RP11-382A20.3, FAM86GP, NTS, ADGRF5P2, SPATA22, KIF2B, PLEKHG7, RPL36AP45,
RP11-342M3.2, AKR1C4, AC152010.1, MROH3P, SUN5, ACE3P, RP11-409C19.2, CTD-2557P19.4, AC004076.9, AC004980.10, RP11-794P6.2, SPPL2C, KRTAP15-1, FAM166AP1, VN1R4, IGKV2D-23, DUX4L33, OR4C16, OR8J2, RAET1M, ZNF890P, C19orf67, OR9G9, CDC27P1, RP11-583F24.4,
PRR20C, RP11-284B18.3, SPRR2G, TPRX1P1, DNAJC19P3, LGALS16, OR5AN2P, DISP2, KRT77, OR5J7P, OR2AI1P, AC073464.6, PRR30, GOLGA8UP, TBC1D3G, NLRP9P1, RP11-485O14.1, MUC7, RP11-569H17.1, OR5BN1P, EIF4A3P1, MTRNR2L3, GS1-466O4.5, OR5D3, VN1R36P,
AC092601.1, ZNF965P, CYP2AB1P, TRBV24-1, CTD-2564P9.3, RP11-703P11.1, MTND1P20, VN1R8P, C10orf55, RP11-359B20.5, HNRNPH3P1, RP11-1396O13.13, RP5-925F19.1, RPS17P17, FUT7, RP11-348M3.6, AC006538.4, PYDC2, CNGA4, RP11-435I3.1, FLYWCH1P1, RP11-488I4.2, OR5T1, PTPRH, RP11-359P18.5,
TRBJ1-1, CNOT4P1, COX6B1P1, RP1-272E8.2, RP11-795A2.2, RP11-618I10.1, FKBP4P8, MTND4P21, SCGB3A2, ZNHIT1P1, MTCO3P7, HCG4P8, CEP57L1P1, NCR2, FGF1, H2BC7, LCN1P1, TRAJ56, RP11-226P1.1, TMPRSS4, OXTR, CHCHD4P4, OR1M4P, AP001342.1, RP11-468N14.8,
CTB-118P15.3, IGLV3-6, BOD1P2, RP1-81D8.6, MRPL57P1, AE000658.30, DUX4L25, BTF3P12, KRTAP6-3, HCG4P11, TGM5, SERPINA13P, CTB-23I7.3, RP5-905H7.6, SALL4P2, AC004062.2, DUOXA2, GARIN3, TPSP2, IER5L, USP17L17, HPRT1P1, PHB1P16, CAPN14, AJ239321.3,
LPCAT4, ATP1B1, TRIM31, KRT19P1, RP11-147B8.4, EPS8L1, SPATA31E2P, RP11-111A24.1, IGF2BP2, FOXA2, TRBV10-3, ZSCAN22, SAGE4P, CNGA3, AC011513.3, OR5L1, MTCO1P49, OSBPL9P1, GPN3P1, OR10W1, GNAI2P2, OSBPL2, TRBVA, WBP1LP11, CYP4F10P,
SETP15, AC092566.1, OR9K2, SEPTIN14P1, BEND3P2, RP11-54D18.2, RP11-530I17.2, OR4C5, CTD-2651C21.3, ZNF616, RPL18AP16, DEFB108D, CIMIP4, RP1-91N13.1, FA2H, R3HDM2P2, KRT125P, CTD-2007F2.1, RP11-618M23.1, RP1-53C18.3, RP11-419L9.1, OR4X1, PADI1, CTD-2027I19.2, DUSP29,
FOXI2, GZMOP, TGFB1, OR7C2, MTND6P16, DUX4L12, ZNF679, GABRP, TEX28, PHACTR3, MFRP, TRBV5-7, RNF39, NTF6B, PIEZO1P2, SRGN, LL22NC03-88E1.17, RP1-59B16.1, RP11-536P16.2, DPF3, PGBD4P5, RP11-89K18.1, OR5F1, FOSL1, PRSS22,
FNDC11, RP11-432M8.19, OR4R1P, OR7D1P, TRMT112P7, FAM170B, RP11-321E2.9, SRPX2, RP11-104C4.4, USP17L21, SOX5P1, RP5-937E21.1, HMGN1P32, REXO1L2P, CYP11B2, RP11-75A5.1, CA5BP1, KRTAP21-4P, INHBB, RP5-1114G22.1, CRYBG2, RP11-124L9.6, CTD-2335L22.6, PIK3C2B, MTCO3P30
